ceramide metabolic process
Schizosaccharomyces pombe, Gene Ontology annotations

The chemical reactions and pathways involving ceramides, any N-acylated sphingoid.

Identifier: GO:0006672
Synonyms: ceramide metabolism
Parent terms: is a sphingolipid metabolic process
Child terms with annotated genes: ceramide biosynthetic process (7)
Aspect: biological process
Evidence codes: IBA biological aspect of ancestor

Genes annotated directly (1):
- orm1 (ORMDL family protein): involved in, IBA

Further genes annotated to more specific terms (7):
css1 dsd1 lac1 lag1 lcb1 lcb2 scs7
